GO term: endoplasmic reticulum lumen
Species: Xenopus tropicalis
Database: Gene Ontology annotations
Description: The volume enclosed by the membranes of the endoplasmic reticulum.
Identifier: GO:0005788
Synonyms: cisternal lumen; endoplasmic reticulum cisterna; ER cisterna; ER lumen
Parent terms: is a intracellular organelle lumen; part of endoplasmic reticulum
Child terms with annotated genes: sarcoplasmic reticulum lumen (7); rough endoplasmic reticulum lumen (1)
Aspect: cellular component
Evidence codes: IBA biological aspect of ancestor; IEA electronic annotation; ISS sequence or structural similarity

Genes annotated directly (1):
- ccdc134 (coiled-coil domain containing 134): is active in, ISS; IBA | located in, IEA

Genes annotated directly: located in, IEA (28):
pdia2, sil1, sumf1, txndc12, erp29, f9, hsp90b1, p4ha3, p4hb, LOC100492280, ppib, p4ha1, calr3, p4ha2, hyou1, pdia3, rnaset2, txndc5, calr, pdia6, uggt2, uggt1, pdilt, gpx8, pdia4,
sumf2, gpx7, serpinh1

Genes annotated directly: located in, IEA | is active in, IBA (9):
tor2a, hspa5, tor1a, dnajc10, erlec1, tor1b, eogt, os9, selenof

Genes annotated directly: is active in, IBA (4):
rdh5, foxred2, tor4a, selenom

Further genes annotated to more specific terms (5):
- calu (calumenin)
- casq1 (calsequestrin 1)
- casq2 (calsequestrin 2)
- lrpap1 (LDL receptor related protein associated protein 1)
- srl (sarcalumenin)
